Organism: Drosophila melanogaster
Source: Alliance of Genome Resources disease annotations
Evidence codes: IEA electronic annotation

Associated genes (5):
- CG8916 (uncharacterized protein): implicated via orthology, IEA based on gabra1 (Dre)
- DNAlig1 (DNA ligase 1): implicated via orthology, IEA based on Lig1 (Rno)
- Grd (Glycine receptor): implicated via orthology, IEA based on gabra1 (Dre)
- Irk3 (Inwardly rectifying potassium channel 3): marker via orthology, IEA based on Kcnj10 (Rno)
- Sh (Shaker): implicated via orthology, IEA based on Kcna1 (Rno)

Disease: epilepsy with generalized tonic-clonic seizures
An adolescence-adult electroclinical syndrome starting in adolescence exhibiting generalized tonic-clonic seizures as the only seizure type.
Identifier: DOID:7725
Synonyms: cryptogenic tonic-clonic epilepsies; Cryptogenic Tonic Clonic Epilepsy; Epilepsy, Tonic-Clonic; Familial Tonic-Clonic Epilepsies; Familial Tonic Clonic Epilepsy; GENERALIZED TONIC-CLONIC SEIZURES
Parent terms: is a adolescence-adult electroclinical syndrome; is a generalized epilepsy
